spur of adult mushroom body
Drosophila melanogaster, Alliance of Genome Resources curated wild-type expression

Synaptic neuropil domain of the adult mushroom body, that is a small protrusion, lateral to the pedunculus divide. It is formed either by the gamma Kenyon cells that run through the lateral part of the pedunculus divide and project to the gamma lobe.

Identifier: FBbt:00110640
Synonyms: adult mushroom body heel; adult spur; heel of adult mushroom body; SPU
Parent terms: is a mushroom body spur; part of adult mushroom body

Genes expressed here (4):
- Eaat1 (Excitatory amino acid transporter 1): (adult stage, immunohistochemistry) PMID:20370889
- Gs2 (Glutamine synthetase 2): (adult stage, immunohistochemistry) PMID:20370889
- ple (pale): (adult stage, in situ reporter) PMID:24239353
- Tdc2 (Tyrosine decarboxylase 2): (adult stage, in situ reporter) PMID:21206762
